GO term: plasma membrane phospholipid scrambling
Species: Saccharomyces cerevisiae S288C
Database: Gene Ontology annotations
Description: The movement of a population of phospholipid molecules from one leaflet of the plasma membrane bilayer to the opposite leaflet, resulting in loss of lipid asymmetry and surface exposure of phosphatidylserine (PS) and phosphatidylethanolamine (PE).
Identifier: GO:0017121
Synonyms: PL scrambling
Parent terms: is a plasma membrane organization; is a phospholipid translocation
Aspect: biological process
Evidence codes: IBA biological aspect of ancestor; IEA electronic annotation

Genes annotated directly (1):
- AIM25 (Aim25p): involved in, IEA; IBA

Genes annotated directly: involved in, IEA (4):
ANY1, ATG9, IST2, POR1
